# Norepinephrine (HMDB00216)

Organism: Homo sapiens
Source: Enrichr library HMDB Metabolites
Set type: enzymes and proteins linked to a metabolite
Resource: http://www.hmdb.ca/downloads

Genes (18):
- MAOB (monoamine oxidase B)
- PAH (phenylalanine hydroxylase)
- ADRA1B (adrenoceptor alpha 1B)
- GK (glycerol kinase)
- SLC6A2 (solute carrier family 6 member 2)
- ADRA2C (adrenoceptor alpha 2C)
- ADRB1 (adrenoceptor beta 1)
- COMT (catechol-O-methyltransferase)
- ADRB2 (adrenoceptor beta 2)
- SYT5 (synaptotagmin 5)
- ADRA2B (adrenoceptor alpha 2B)
- PNMT (phenylethanolamine N-methyltransferase)
- MAOA (monoamine oxidase A)
- ADRB3 (adrenoceptor beta 3)
- NET
- DBH (dopamine beta-hydroxylase)
- ADRA2A (adrenoceptor alpha 2A)
- ADRA1A (adrenoceptor alpha 1A)
